photoreceptor cell R3
Drosophila melanogaster, FlyBase phenotype annotations (phenotypic class, or the anatomical structure affected)

Outer photoreceptor cell of the adult eye whose rhabdomere is located at the non-right angled vertex of the longer of two parallel sides of the trapezoid of rhabdomeres in each ommatidium. It has a single axon that projects along a single lamina optic cartridge (Fischbach and Dittrich, 1989; Wolff and Ready, 1993).

Identifier: FBbt:00004217
Synonyms: lamina receptor cell R3; R3
Parent terms: is a outer photoreceptor cell
Child terms with annotated genes: rhabdomere R3 (19); photoreceptor cell R3 stalk (1)

Genes whose perturbation gives this phenotype (75):
- Abi (Abelson interacting protein): Abi<Δ20> (third instar larval stage) PMID:21900504
- aop (anterior open): aop<ACT.sev> PMID:10655223; aop<e2d> PMID:8575295; aop<ACT.sev> PMID:7781063; 4 more
- aos (argos): aos<152> PMID:8812105; aos<Δ7> (somatic clone) PMID:1606617; aos<Δ3> (somatic clone) PMID:1606617; 2 more
- Apc (APC-like): Apc<Q8> PMID:9657150
- ari-1 (ariadne 1): ari-1<3747> (somatic clone) PMID:10880484
- ave (aveugle): ave<108V> (somatic clone) PMID:16600911
- B-H1 (BarH1): B-H1<sev.PH> PMID:9705222
- ben (bendless): ben<1> PMID:8182464
- bif (bifocal): bif<R38> PMID:12467587; bif<R47> PMID:16280124; bif<EP395> PMID:12467587; 2 more
- brn (brainiac): brn<l.6P6> PMID:16182276
- CadN (Cadherin-N): CadN<unspecified> (somatic clone) PMID:11683994
- Cds (CDP-diacylglycerol synthase): Cds<1> PMID:7816135
- CSN5 (COP9 signalosome subunit 5): CSN5<quo-1> (somatic clone) PMID:11779478; CSN5<quo-1> PMID:11779478
- csw (corkscrew): csw<G547E.hs.2sev> PMID:9582352; csw<CS.hs.2sev> PMID:8681384; csw<G547E.hs.2sev> PMID:8620840; 1 more
- dac (dachshund): dac<P> PMID:7821215; dac<1> PMID:7821215
- Delta (delta): Delta<RevF10> PMID:10028968
- dgo (diego): dgo<380> PMID:15306567
- diva (divagari): diva<1> PMID:7857635; diva<2> PMID:7857635
- dock (dreadlocks): dock<04723> PMID:9482841; dock<04723> PMID:10595512
- ds (dachsous): ds<UAO71> (somatic clone) PMID:11893338
- Dsor1 (Downstream of raf1): Dsor1<XS520> PMID:8722784
- dx (deltex): dx<152> (ectopic) PMID:16395579
- eddy (eddy): eddy<1> PMID:7857635
- Egfr (Epidermal growth factor receptor): Egfr<unspecified> (somatic clone) PMID:12636917; Egfr<05351> (somatic clone) PMID:12636917; Egfr<03033> (somatic clone) PMID:12636917
- egh (egghead): egh<9pp4> PMID:16182276; egh<3> PMID:16182276; egh<7> PMID:16182276
- eql (equatorial-less): eql<2> (somatic clone) PMID:7796535; eql<2> PMID:7796535
- esc (extra sexcombs): esc<ΔGH> (somatic clone) PMID:9343430
- faf (fat facets): faf<BX4> (ectopic) PMID:9431804
- fj (four-jointed): fj<N7> (somatic clone) PMID:11893338
- ft (fat): ft<8> (somatic clone) PMID:11893338; ft<G-rv> (somatic clone) PMID:11893338
- fz (frizzled): fz<hs.sev> (ectopic) PMID:11222137
- Jra (Jun-related antigen): Jra<76-19> (somatic clone) PMID:10903185; Jra<S82A.T92A.T107A.hs.sev> PMID:8670899; Jra<IA109> (somatic clone) PMID:10903185
- klar (klarsicht): klar<marb-CD4> PMID:7956836
- Lar (Leukocyte-antigen-related-like): Lar<451> (somatic clone) PMID:11683994
- limbo (limbo): limbo<1> PMID:7857635
- lz (lozenge): lz<Sprite> PMID:11144353; lz<Sprite> PMID:8675007; lz<Sprite> PMID:9716533; 2 more
- Moe (Moesin): Moe<G0323> (third instar larval stage) PMID:23544124
- msn (misshapen): msn<102> (somatic clone) PMID:10595512
- N (Notch): N<icd.hs> PMID:11114517; N<int.hs> (heat sensitive) PMID:10028969; N<l1N-ts1> (heat sensitive) PMID:10572048; 7 more
- ninaA (neither inactivation nor afterpotential A): ninaA<3> PMID:1913822
- ninaE (neither inactivation nor afterpotential E): ninaE<ΔAsn20> PMID:8038132; ninaE<17> PMID:1608933
- norpA (no receptor potential A): norpA<P24> PMID:8617767
- not (non-stop): not<02069> PMID:7857635; not<1> PMID:7857635
- Nrt (Neurotactin): Nrt<M100> (somatic clone) PMID:9671493
- ort (ora transientless): ort<1> PMID:2437266; ort<1> PMID:2004416
- otk (off-track): otk<3> (somatic clone) PMID:15456725
- Parp1 (Poly-(ADP-ribose) polymerase 1): Parp1<GMR.PU> PMID:11744702
- Pcyt1 (Phosphocholine cytidylyltransferase 1): Pcyt1<16919> (larval stage, somatic clone) PMID:14536058; Pcyt1<179> (larval stage, somatic clone) PMID:14536058
- pnt (pointed): pnt<Δ88> (somatic clone) PMID:12636917
- psq (pipsqueak): psq<E34> PMID:8557044; psq<F112> PMID:8557044; psq<E39> PMID:8557044; 1 more
- Ptp69D (Protein tyrosine phosphatase 69D): Ptp69D<H24> (somatic clone) PMID:10648243; Ptp69D<1> (somatic clone) PMID:10230791; Ptp69D<unspecified> PMID:10230791
- Raf (Raf oncogene): Raf<12> PMID:9431804; Raf<12> PMID:7859287; Raf<1> PMID:10075855; 3 more
- Rap1 (Rap1 GTPase): Rap1<rvB3> (somatic clone, increased number) PMID:22355117; Rap1<R-1> PMID:1934069
- Ras64B (Ras oncogene at 64B): Ras64B<V12.sev> PMID:1311054
- Ras85D (Ras oncogene at 85D): Ras85D<ΔC40B> (somatic clone) PMID:12636917; Ras85D<N17.hs.2sev> PMID:8620840; Ras85D<V12.sev> PMID:1311054; 1 more
- rasp (rasp): rasp<T392> (somatic clone, third instar larval stage) PMID:16459296; rasp<T802> PMID:23902690
- rdgA (retinal degeneration A): rdgA<1>; rdgA<3>; rdgA<1> PMID:9183747
- rdgB (retinal degeneration B): rdgB<2> PMID:9221785; rdgB<su100> PMID:9927463; rdgB<9> PMID:6811136; 5 more
- retn (retained): retn<89.GAL4> (somatic clone) PMID:15576402
- rl (rolled): rl<1> PMID:8124723
- rno (rhinoceros): rno<2> (ectopic, somatic clone) PMID:14704181
- ro (rough): ro<sev.PI> (ectopic) PMID:1974228; ro<hs.sev1> (ectopic) PMID:1974229; ro<sev.PII> (ectopic) PMID:1974228; 1 more
- sbb (scribbler): sbb<04440> PMID:10811916; sbb<2> (somatic clone) PMID:10804172; sbb<k00702> PMID:10811916; 5 more
- Sema1a (Semaphorin 1a): Sema1a<Δcyto.UAS.Tag:MYC> PMID:16611816; Sema1a<k13702> PMID:15456725
- shakB (shaking B): shakB<2> PMID:12177205
- sli (slit): sli<k04807b> PMID:15525663; sli<k04807b>
- Sos (Son of sevenless): Sos<ex63> PMID:1846090; Sos<34Ea-7> PMID:1846090; Sos<x122> PMID:1846090
- spi (spitz): spi<3> PMID:9845371; spi<1> PMID:9845371; spi<SC2> PMID:7833285; 3 more
- stan (starry night): stan<E59> (somatic clone) PMID:11893338; stan<E59> (cell non-autonomous, somatic clone) PMID:12015972
- svp (seven up): svp<1> (precursor, somatic clone) PMID:9651479; svp<07842> (precursor, somatic clone) PMID:9651479; svp<1> (somatic clone) PMID:9651479; 5 more
- trp (transient receptor potential): trp<P365> PMID:15342118
- Vang (Van Gogh): Vang<stbm-6> PMID:9463361
- vid (visual system disorganizer): vid<1> PMID:9226435
- Vps4 (Vacuolar protein sorting 4): Vps4<3B1> (somatic clone, third instar larval stage) PMID:25790850
- wgn (wengen): wgn<22> (third instar larval stage) PMID:23544124

Further genes annotated to more specific terms (13):
PIP82, mbl, ttk, ninaG, ktub, Cnx99A, cno, Su(rdgB)116, oc, rdgC, Rab6, rdgB::Rnor\Pitpna, Lrpprc2
